Organism: Homo sapiens
Source: Harmonizome dataset GO Biological Process Annotations 2025
Set type: biological process
Association: gene-biological process associations from curated gene annotations
Measurement: association by literature curation

Genes (13):
- ABCB6 (ATP binding cassette subfamily B member 6 (LAN blood group))
- ANKRD9 (ankyrin repeat domain 9)
- APP (amyloid beta precursor protein)
- ARF1 (ARF GTPase 1)
- ATP7A (ATPase copper transporting alpha)
- ATP7B (ATPase copper transporting beta)
- CCDC22 (CCC complex scaffolding subunit CCDC22)
- COX19 (cytochrome c oxidase assembly factor COX19)
- CP (ceruloplasmin)
- MT2A (metallothionein 2A)
- PRND (prion like protein doppel)
- PRNP (prion protein (Kanno blood group))
- SLC30A10 (solute carrier family 30 member 10)

Gene list: intracellular copper ion homeostasis
Link: http://amigo.geneontology.org/amigo/term/GO:0006878
